# 8-oxo-dGDP phosphatase activity

Organism: Sus scrofa
Source: Gene Ontology annotations
Aspect: molecular function
Evidence codes: IBA biological aspect of ancestor; IEA electronic annotation

Catalysis of the reaction 8-oxo-dGDP + H2O = 8-oxo-dGMP + phosphate.

Genes annotated directly (2):
- NUDT18 (nudix hydrolase 18): enables, IBA; IEA
- NUDT15 (nudix hydrolase 15): enables, IBA

Identifier: GO:0044715
Parent terms: is a nucleoside diphosphate phosphatase activity
